Organism: Homo sapiens
Source: ScType database
Tissue: Lung

Expressed markers (4):
AQP1, SEC14L3, ADH7, CDH1

Cell type: Airway epithelial cells, Lung
